Dystrophin glycoprotein complex (DGC)
Drosophila melanogaster, FlyBase gene groups

Identifier: FBgg0000473

Members (8):
Dg Dyb Dys Scgalpha Scgbeta Scgdelta Syn1 Syn2
